Organism: Homo sapiens
Source: DSigDB
Evidence: PubChem bioassay activity

Targets (2):
- AR (androgen receptor): Potency 16.9301 uM; Ratio Potency (uM) 16.9301 uM
- TDP1 (tyrosyl-DNA phosphodiesterase 1): Potency 2.9855 uM; Potency 3.3498 uM

Compound: tacrolimus
